Organism: Mus musculus
Source: miEAA, miRWalk Diseases mature

microRNAs (2):
mmu-miR-146a-5p mmu-miR-155-5p

microRNA set: Stomatitis
